Organism: Bos taurus
Source: Gene Ontology annotations
Aspect: molecular function
Evidence codes: IBA biological aspect of ancestor; IEA electronic annotation; ISS sequence or structural similarity

Genes annotated directly (6):
- FGF5: enables, IEA; IBA
- FGF2: enables, IEA; IBA
- FRS2: enables, IBA; IEA
- FGF19: enables, IEA; IBA
- KL (klotho): enables, IBA; IEA
- FGF1: enables, ISS; IBA; IEA

Genes annotated directly: enables, IEA (6):
- KLB (klotho beta)
- FLRT3 (fibronectin leucine rich transmembrane protein 3)
- FGF23
- FGF10
- FLRT2 (fibronectin leucine rich transmembrane protein 2)
- FLRT1 (fibronectin leucine rich transmembrane protein 1)

Genes annotated directly: enables, IBA (6):
FGF16, FGF20, FGF22, FGF3, FGF4, FGF6

Further genes annotated to more specific terms (4):
FGF7, FGF17, FGF8, FGF18

GO term: fibroblast growth factor receptor binding
Binding to a fibroblast growth factor receptor (FGFR).
Identifier: GO:0005104
Synonyms: FGF receptor binding; FGFR binding
Parent terms: is a growth factor receptor binding
Child terms with annotated genes: type 1 fibroblast growth factor receptor binding (4); type 2 fibroblast growth factor receptor binding (5)
